# vascular endothelial growth factor receptor-2 signaling pathway

Organism: Rattus norvegicus
Source: Gene Ontology annotations
Aspect: biological process
Evidence codes: IEA electronic annotation; ISO sequence orthology; ISS sequence or structural similarity

The series of molecular signals initiated by a ligand binding to a vascular endothelial growth factor receptor-2 (VEGFR-2) on the surface of a target cell, and ending with the regulation of a downstream cellular process, e.g. transcription.

Genes annotated directly (6):
- Clec14a (C-type lectin domain containing 14A): acts upstream of or within negative effect, ISO | involved in, IEA; ISO
- Dab2ip (DAB2 interacting protein): involved in, ISS; ISO
- Kdr (kinase insert domain receptor): involved in, ISS; ISO
- Pdcd6 (programmed cell death 6): involved in, IEA; ISO
- Slc31a1 (solute carrier family 31 member 1): involved in, ISS; ISO
- Vegfa (vascular endothelial growth factor A): involved in, ISO

Identifier: GO:0036324
Synonyms: FLK-1 signaling pathway; KDR signaling pathway; VEGFR-2 signaling pathway; VEGFR2 signaling pathway
Parent terms: is a vascular endothelial growth factor receptor signaling pathway
